Organism: Homo sapiens
Source: miEAA, miRWalk GO mature

microRNAs (28):
- hsa-let-7b-5p
- hsa-let-7f-5p
- hsa-miR-1-3p
- hsa-miR-103a-3p
- hsa-miR-1226-3p
- hsa-miR-124-3p
- hsa-miR-125a-5p
- hsa-miR-130b-3p
- hsa-miR-148b-3p
- hsa-miR-155-5p
- hsa-miR-16-5p
- hsa-miR-18a-3p
- hsa-miR-192-5p
- hsa-miR-193b-3p
- hsa-miR-21-5p
- hsa-miR-222-3p
- hsa-miR-26b-5p
- hsa-miR-27a-3p
- hsa-miR-30c-5p
- hsa-miR-34a-5p
- hsa-miR-373-3p
- hsa-miR-375-3p
- hsa-miR-483-3p
- hsa-miR-484
- hsa-miR-766-3p
- hsa-miR-9-5p
- hsa-miR-93-3p
- hsa-miR-93-5p

microRNA set: GO0051642 centrosome localization
